# PMC4652402 F2

Organism: Homo sapiens
Source: Enrichr library PFOCR Pathways 2023
Set type: genes read from a pathway figure of a published paper
Resource: https://pfocr.wikipathways.org/

Genes (16):
BCL10, CBL, CD4, CDC42, CDK4, FYN, GRB2, ICOS, IFNG, IL10, IL2, IL4, ITK, LAT, LCK, RASGRP1

Study: PMC4652402
